Influenza A virus (A/Hong Kong/1073/99(H9N2)) neuraminidase (gene: na)
Homo sapiens, Enrichr library Virus-Host PPI P-HIPSTer 2020

Set type: human proteins that interact, or are predicted to interact, with a virus or viral protein
Resource: http://phipster.org/

Genes (44):
- YWHAZ (tyrosine 3-monooxygenase/tryptophan 5-monooxygenase activation protein zeta)
- YWHAE (tyrosine 3-monooxygenase/tryptophan 5-monooxygenase activation protein epsilon)
- JAM3 (junctional adhesion molecule 3)
- VCAM1 (vascular cell adhesion molecule 1)
- TRGV3 (T cell receptor gamma variable 3)
- CD4 (CD4 molecule)
- CD200R1L (CD200 receptor 1 like)
- VSTM4 (V-set and transmembrane domain containing 4)
- SIRPB1 (signal regulatory protein beta 1)
- TREM2 (triggering receptor expressed on myeloid cells 2)
- Q6P2N6
- HAPLN1 (hyaluronan and proteoglycan link protein 1)
- ILDR1 (immunoglobulin like domain containing receptor 1)
- CD244 (CD244 molecule)
- GPA33 (glycoprotein A33)
- CTLA4 (cytotoxic T-lymphocyte associated protein 4)
- GRB2 (growth factor receptor bound protein 2)
- CD274 (CD274 molecule)
- THY1 (Thy-1 cell surface antigen)
- HAPLN2 (hyaluronan and proteoglycan link protein 2)
- B2M (beta-2-microglobulin)
- ITGA4 (integrin subunit alpha 4)
- SIRPB2 (signal regulatory protein beta 2)
- IGSF6 (immunoglobulin superfamily member 6)
- SCN3B (sodium voltage-gated channel beta subunit 3)
- IGSF9 (immunoglobulin superfamily member 9)
- MPZL1 (myelin protein zero like 1)
- SIRPD (signal regulatory protein delta)
- YWHAG (tyrosine 3-monooxygenase/tryptophan 5-monooxygenase activation protein gamma)
- FN1 (fibronectin 1)
- VSTM2B (V-set and transmembrane domain containing 2B)
- SIRPA (signal regulatory protein alpha)
- YWHAH (tyrosine 3-monooxygenase/tryptophan 5-monooxygenase activation protein eta)
- PTPRD (protein tyrosine phosphatase receptor type D)
- CD8A (CD8 subunit alpha)
- MPZL3 (myelin protein zero like 3)
- LILRB1 (leukocyte immunoglobulin like receptor B1)
- YWHAQ (tyrosine 3-monooxygenase/tryptophan 5-monooxygenase activation protein theta)
- VPREB3 (V-set pre-B cell surrogate light chain 3)
- FLT4 (fms related receptor tyrosine kinase 4)
- IGSF3 (immunoglobulin superfamily member 3)
- YWHAB (tyrosine 3-monooxygenase/tryptophan 5-monooxygenase activation protein beta)
- CD8B (CD8 subunit beta)
- BAG3 (BAG cochaperone 3)
